# Childhood Alveolar Soft Part Sarcoma

Organism: Homo sapiens
Source: Harmonizome dataset DisGeNET Gene-Disease Associations
Set type: disease
Association: gene-disease associations curated from genetic association studies
Measurement: genetic association by data aggregation from genome-wide association and other genetic association studies

Genes (28):
ABCB1, ARR3, ASPSCR1, ASS1, BSG, CASR, CD163, CD38, CD68, COG8, CTSK, CXADR, MET, MLH1, MSH2, MYOD1, NR1I3, PAX8, PDPN, PRKAR1A, PSMA4, PSMC2, SET, SPG7, TFE3,
TFEB, TMED6, TRIM13

Link: https://www.disgenet.org/browser/0/1/0/C0279985
